Organism: Homo sapiens
Source: Harmonizome dataset HPO Gene-Disease Associations
Set type: phenotype
Association: gene-phenotype associations by mapping disease genes to disease phenotypes
Measurement: association by data aggregation

Genes (33):
- ABCC6 (ATP binding cassette subfamily C member 6)
- ACAD9 (acyl-CoA dehydrogenase family member 9)
- ACVRL1 (activin A receptor like type 1)
- ADA2 (adenosine deaminase 2)
- APP (amyloid beta precursor protein)
- ASS1 (argininosuccinate synthase 1)
- CBS (cystathionine beta-synthase)
- CCM2 (CCM2 scaffold protein)
- COL4A1 (collagen type IV alpha 1 chain)
- CPS1 (carbamoyl-phosphate synthase 1)
- CST3 (cystatin C)
- DYRK1B (dual specificity tyrosine phosphorylation regulated kinase 1B)
- ENG (endoglin)
- FLNA (filamin A)
- GLA (galactosidase alpha)
- GUCY1A1 (guanylate cyclase 1 soluble subunit alpha 1)
- JAG1 (jagged canonical Notch ligand 1)
- MTHFR (methylenetetrahydrofolate reductase)
- MYH11 (myosin heavy chain 11)
- NOTCH3 (notch receptor 3)
- OTC (ornithine transcarbamylase)
- PMM2 (phosphomannomutase 2)
- PRKAG2 (protein kinase AMP-activated non-catalytic subunit gamma 2)
- SCN5A (sodium voltage-gated channel alpha subunit 5)
- SLC19A2 (solute carrier family 19 member 2)
- SLC2A10 (solute carrier family 2 member 10)
- SMAD4 (SMAD family member 4)
- SMARCAL1 (SNF2 related chromatin remodeling annealing helicase 1)
- STIM1 (stromal interaction molecule 1)
- TREX1 (three prime repair exonuclease 1)
- TTR (transthyretin)
- VHL (von Hippel-Lindau tumor suppressor)
- WFS1 (wolframin ER transmembrane glycoprotein)

Gene set: stroke
An artery disease that is characterized by dysfunction of the blood vessels supplying the brain. (Human Disease Ontology, DOID_6713)
Link: http://compbio.charite.de/hpoweb/showterm?id=HP:0001297
